positive regulation of heart rate by epinephrine (GO:0003065)
Mus musculus, miEAA, GO Annotations indirect mature

microRNAs (3):
mmu-miR-124-3p, mmu-miR-181a-5p, mmu-miR-9-5p
